# mitotic spindle defective early emb

Organism: Caenorhabditis elegans
Source: WormBase phenotype annotations

Early embryos exhibit defects in the assembly, disassembly, arrangement, elongation or stabilization of the microtubule spindle during a mitotic cell cycle.

Genes whose perturbation gives this phenotype (81):
- F26E4.2 (Tnp_DDE_dom domain-containing protein): (RNAi) WBPaper00006430
- dnc-1 (Dynactin subunit 1;Dynein associated protein domain-containing protein): (RNAi) WBPaper00003225
- hcp-2 (HoloCentric chromosome binding Protein): (RNAi) WBPaper00025100
- pph-4.1 (Serine/threonine-protein phosphatase 4 catalytic subunit 1): (RNAi) WBPaper00005225
- emb-27 (Cell division cycle protein 16 homolog): (allele) WBPaper00037650
- gsk-3 (Glycogen synthase kinase-3): (RNAi) WBPaper00024624
- ZK177.14: (allele) WBPaper00037650
- Y43F4B.11 (ncRNA): (RNAi) WBPaper00024405
- Y56A3A.2 (Membrane-bound transcription factor site-2 protease): (RNAi) WBPaper00005225
- lat-1 (Latrophilin-like protein 1): (allele) WBPaper00035406
- mis-12 (uncharacterized protein): (RNAi) WBPaper00024437
- cgh-1 (ATP-dependent RNA helicase cgh-1): (RNAi) WBPaper00026922
- sur-6 (Serine/threonine-protein phosphatase 2A regulatory subunit sur-6): (RNAi) WBPaper00006430; (RNAi) WBPaper00038325
- spd-1 (Protein regulator of cytokinesis 1): (RNAi) WBPaper00031431
- ran-2 (Ran GTPase-activating protein 2): (RNAi) WBPaper00005637
- car-1 (Protein LSM14 homolog car-1): (RNAi) WBPaper00026922
- mig-5 (Segment polarity protein dishevelled homolog mig-5): (RNAi) WBPaper00024624
- dhc-1 (Dynein heavy chain, cytoplasmic): (allele) WBPaper00030897; (RNAi) WBPaper00025116
- epg-2 (Ectopic P granules protein 2): (RNAi) WBPaper00004402
- npp-9 (Nuclear Pore complex Protein): (RNAi) WBPaper00005637
- bir-1 (Chromosomal passenger complex protein bir-1): (RNAi) WBPaper00004303
- goa-1 (Guanine nucleotide-binding protein G(o) subunit alpha): (RNAi) WBPaper00024480
- dyrb-1 (Dynein light chain roadblock): (allele) WBPaper00030897
- wrm-1 (Armadillo repeat-containing protein wrm-1): (RNAi) WBPaper00024624
- dsh-1 (DiSHevelled related): (RNAi) WBPaper00024624
- sas-5 (Spindle assembly abnormal protein 5): (RNAi) WBPaper00024973
- cmd-1 (Calmodulin;EF-hand domain-containing protein): (RNAi) WBPaper00032910
- gpr-2 (G-protein regulator 2): (RNAi) WBPaper00024480
- fzy-1 (WD repeat-containing protein fzy-1): (allele) WBPaper00037650
- lin-5 (Spindle apparatus protein lin-5): (RNAi) WBPaper00024480
- apr-1 (Adenomatous polyposis coli protein;Adenomatous polyposis coli protein-related protein 1): (RNAi) WBPaper00024624
- spd-5 (Spindle-defective protein 5): (allele) WBPaper00037650; (RNAi) WBPaper00004402; (RNAi) WBPaper00005565
- paa-1 (putative serine/threonine-protein phosphatase PP2A regulatory subunit): (RNAi) WBPaper00038325
- such-1 (Suppressor of spindle checkpoint defect 1): (allele) WBPaper00037650
- lit-1 (Serine/threonine kinase NLK): (RNAi) WBPaper00024624
- zyg-9 (Zygote defective protein 9): (RNAi) WBPaper00006061
- ric-8 (Chaperone ric-8;Synembryn;Synembryn-A): (RNAi) WBPaper00024480
- tac-1 (Transforming acid coiled-coil-containing protein 1): (RNAi) WBPaper00006059; (RNAi) WBPaper00006060; (RNAi) WBPaper00006061
- C37A5.11 (Very-long-chain 3-oxoacyl-CoA synthase): (RNAi) WBPaper00024624
- lis-1 (Lissencephaly-1 homolog): (RNAi) WBPaper00024358
- mbk-2 (Dual specificity tyrosine-phosphorylation-regulated kinase mbk-2): (RNAi) WBPaper00006085
- ran-3 (Regulator of chromosome condensation): (RNAi) WBPaper00005637
- kbp-2 (Mediator of RNA polymerase II transcription subunit 21): (RNAi) WBPaper00024437
- klp-19 (Kinesin-like protein klp-19): (RNAi) WBPaper00024405
- kin-19 (Casein kinase I isoform alpha): (RNAi) WBPaper00024624
- W10C8.17 (ncRNA): (RNAi) WBPaper00024624
- tbb-1 (Tubulin beta chain): (RNAi) WBPaper00006305
- Y66D12A.16 (DUF1604 domain-containing protein;SMAP domain-containing protein;Spen family transcriptional repressor): (allele) WBPaper00037650
- tbb-2 (Tubulin beta-2 chain): (RNAi) WBPaper00006305
- ify-1 (Securin-like protein): (RNAi) WBPaper00005604
- gpa-16 (Guanine nucleotide-binding protein alpha-16 subunit): (RNAi) WBPaper00024480
- Y18D10A.29 (ncRNA): (RNAi) WBPaper00024624
- mom-5 (Protein mom-5): (RNAi) WBPaper00024624
- cls-2 (Protein CLASP-2;TOG domain-containing protein): (RNAi) WBPaper00025100
- tbg-1 (Tubulin gamma chain): (RNAi) WBPaper00004785
- cdc-48.3 (ATPase family protein 2 homolog): (RNAi) WBPaper00032264
- Y43F4B.12 (ncRNA): (RNAi) WBPaper00024405
- tba-1 (Tubulin alpha chain): (RNAi) WBPaper00004402; (RNAi) WBPaper00013420
- src-1 (Tyrosine protein-kinase src-1): (RNAi) WBPaper00024624
- hcp-4 (HoloCentric chromosome binding Protein): (RNAi) WBPaper00004735
- let-92 (Serine/threonine-protein phosphatase 2A catalytic subunit): (RNAi) WBPaper00038325
- ima-2 (Importin subunit alpha-2): (RNAi) WBPaper00005637
- kbp-1 (KNL (kinetochore null) Binding Protein): (RNAi) WBPaper00024437
- lpin-1 (LNS2/PITP domain-containing protein): (RNAi) WBPaper00033438; (RNAi) WBPaper00033439
- mel-28 (Protein mel-28): (allele) WB:WBVar00144877
- sas-6 (Spindle assembly abnormal protein 6): (allele) WBPaper00040126
- tpxl-1 (TPX2 domain-containing protein): (RNAi) WBPaper00004402
- dnj-12 (DNaJ domain (prokaryotic heat shock protein)): (RNAi) WBPaper00004402
- bmk-1 (Kinesin-like protein): (allele) WBPaper00030799
- pop-1 (Protein pop-1): (RNAi) WBPaper00024624
- ran-1 (GTP-binding nuclear protein ran-1): (RNAi) WBPaper00005637
- hcp-1 (HoloCentric chromosome binding Protein): (RNAi) WBPaper00025100
- spd-2 (Spindle-defective protein 2): (allele) WBPaper00040126; (RNAi) WBPaper00004402
- pry-1 (Axin-like protein pry-1): (RNAi) WBPaper00024624
- dnc-2 (putative dynactin subunit 2): (RNAi) WBPaper00003225
- Y92H12A.t1 (tRNA-Arg): (RNAi) WBPaper00024624
- gpr-1 (G-protein regulator 1): (RNAi) WBPaper00024480
- tba-2 (Tubulin alpha-2 chain): (RNAi) WBPaper00004402; (RNAi) WBPaper00013420
- ama-1 (DNA-directed RNA polymerase II subunit RPB1): (RNAi) WBPaper00024624
- air-2 (Aurora/IPL1-related protein kinase 2): (RNAi) WBPaper00004303
- imb-1 (Importin N-terminal domain-containing protein): (RNAi) WBPaper00005637

Further genes annotated to more specific terms (142):
AH10.10, air-1, aos-1, arx-1, aspm-1, atad-3, bub-3, C27D9.1, C33D9.13, cap-2, cdc-42, cdk-4, cdl-1, chp-1, cin-4, cpsf-2, cpsf-4, csn-1, csn-2, csn-3, csn-4, csn-5, csn-6, csnk-1, cyb-3,
cye-1, cyk-4, cyp-31A2, dcn-1, ddx-23, dlgr-1, dli-1, dsh-2, dyn-1, eat-3, ect-2, eftu-2, ekl-1, enpl-1, F10E9.11, F35A5.8, F44A2.3, F54E7.9, F58B6.11, gip-1, gpb-1, hel-1, him-10, hmp-2, ima-3,
K07C11.11, K07C11.12, kbp-4, klc-1, klc-2, klp-18, klp-7, knl-2, knl-3, kxd-1, let-99, lmn-1, lrr-1, mat-1, mdf-2, mel-26, mes-1, mex-6, mig-14, mlc-4, mom-1, mom-2, mom-4, nmy-2, npp-1,
nud-1, ooc-3, ooc-5, par-1, par-2, par-3, par-4, par-5, par-6, pas-3, pck-2, perm-1, pfd-1, pfd-3, pfd-6, pid-3, ppfr-1, pri-2, ptc-1, ptr-2, puf-3, R06B9.7, rab-18, rack-1, rfc-3,
rfl-1, rga-8, rho-1, rnr-2, rpn-3, rpn-9, rpt-6, rsa-1, ruvb-2, saps-1, sart-3, sas-1, sas-2, sas-4, skp-1, skr-1, skr-2, smc-4, spd-3, spn-4, syf-1, T04A8.7, T10B5.3, taf-5, tat-5,
tbcd-1, tgs-1, top-2, tost-1, ubc-12, ubxn-2, unc-73, use-1, vrk-1, wdr-20, Y95B8A.21, zen-4, ZK1127.5, ZK858.5, zyg-1, zyg-11, zyg-8

Identifier: WBPhenotype:0001102
Parent terms: is a spindle defective early emb
Child terms with annotated genes: spindle assembly defective early emb (28); spindle position orientation defective early emb (140); spindle elongation integrity defective early emb (29); spindle absent early emb (6); spindle rotation defective early emb (38); mitotic spindle asters defective early emb (5)
